microRNA set: Lrrc47
Species: Mus musculus
Database: miEAA, miRTarBase mature

microRNAs (2):
- mmu-miR-3057-3p
- mmu-miR-667-3p
